ossification
Homo sapiens, miEAA, miRPathDB GO Biological process mature

microRNAs (57):
- hsa-miR-1-3p
- hsa-miR-100-5p
- hsa-miR-124-3p
- hsa-miR-125b-1-3p
- hsa-miR-125b-5p
- hsa-miR-126-3p
- hsa-miR-130a-3p
- hsa-miR-133b
- hsa-miR-135a-5p
- hsa-miR-135b-5p
- hsa-miR-138-5p
- hsa-miR-140-5p
- hsa-miR-143-3p
- hsa-miR-145-5p
- hsa-miR-146a-5p
- hsa-miR-155-5p
- hsa-miR-17-5p
- hsa-miR-184
- hsa-miR-199a-3p
- hsa-miR-199a-5p
- hsa-miR-200a-3p
- hsa-miR-200c-3p
- hsa-miR-203a-3p
- hsa-miR-204-5p
- hsa-miR-205-5p
- hsa-miR-206
- hsa-miR-21-5p
- hsa-miR-211-5p
- hsa-miR-214-3p
- hsa-miR-218-5p
- hsa-miR-22-3p
- hsa-miR-223-3p
- hsa-miR-26a-5p
- hsa-miR-27a-3p
- hsa-miR-29a-3p
- hsa-miR-29b-1-5p
- hsa-miR-29b-3p
- hsa-miR-29c-3p
- hsa-miR-339-3p
- hsa-miR-34a-3p
- hsa-miR-34a-5p
- hsa-miR-34c-5p
- hsa-miR-3609
- hsa-miR-378a-3p
- hsa-miR-422a
- hsa-miR-451a
- hsa-miR-452-5p
- hsa-miR-4693-5p
- hsa-miR-494-3p
- hsa-miR-548ah-5p
- hsa-miR-574-3p
- hsa-miR-6716-3p
- hsa-miR-6740-5p
- hsa-miR-6814-3p
- hsa-miR-6872-5p
- hsa-miR-9-3p
- hsa-miR-9-5p
